Organism: Homo sapiens
Source: Enrichr library Rummagene transcription factors
Set type: gene sets mined from supplementary tables of open-access papers
Resource: https://rummagene.com/

Genes (331):
ABCB4, ACER3, AFF1, AFF3, AGPAT3, AIG1, AIM2, AKR1B1, AMOT, ANKZF1, ANO6, AOC3, APOL1, APOL2, APOL6, ARG2, ARHGAP6, ARHGEF19, ASAP2, ASPHD2, ATAT1, ATF3, ATP6V0C, BANK1, BATF2,
BHLHE41, BLK, BSN, C1QTNF6, C2, CA11, CALCOCO2, CALD1, CAMK2N1, CAPN11, CARM1, CASP1, CASP7, CASZ1, CBX7, CCDC146, CCR6, CCRL2, CD19, CD22, CD274, CD72, CD79A, CD79B, CD9,
CDKN1A, CEACAM1, CEACAM19, CEACAM5, CEACAM6, CEACAM7, CEP164, CEP250, CHAD, CILP, CIRBP, CLEC2L, COCH, COL11A2, COL13A1, COL4A4, COL7A1, COQ10A, CREB3L4, CREG1, CROCC, CRY2, CSNK1E, CTDSPL, CTSA,
CTTNBP2, CXCR5, CXXC5, CYBB, DAPP1, DCAF4, DCAF4L1, DCAF4L2, DCAF6, DCUN1D2, DDX51, DDX55, DNALI1, DNASE1L3, DNM3, DOK7, DRAM1, DRC8, DSC2, DTX3L, DTX4, DUSP3, DYNC1I1, EBF1, ENDOD1,
EPHB6, ERLIN1, ESAM, ESPNL, ETFA, EZH1, FADS3, FAM167A, FAM20A, FANCE, FBXO6, FBXO9, FCER2, FCRL2, FCRL3, FCRL5, FCRLA, FGFBP3, FGL2, FLVCR2, GADD45B, GADD45G, GALC, GARIN5A, GARRE1,
GBP5, GDF7, GEMIN6, GIGYF1, GLS2, GPATCH4, GPD2, GPX1, GRB7, GRHL1, GRIN3A, GUK1, GYPC, HDAC4, HLA-DOA, HOMER2, HS3ST1, HTR3A, ICAM1, ID3, IDO1, IFI35, IFIT3, IFITM1, IFITM3,
IL15, IL15RA, IL27, ILDR1, ILK, IMPDH2, IRF1, ITGA2B, ITGB3, ITGB5, JAK2, JOSD1, KCNJ2, KLHDC7B, KLHDC8A, KREMEN1, LACTB, LAMA5, LAP3, LCP2, LDLR, LIMK1, LIPM, LMNB1, LPAR1,
LPCAT2, LRP12, LRRC14, LTBP1, LYPD5, LYSMD2, MC1R, MED12L, MFSD2B, MGLL, MICA, MICAL3, MICB, MMP1, MMP11, MR1, MS4A1, MTHFD2, MXRA8, MYL9, MYO1D, N4BP3, NAB2, NAPSA, NLE1,
NLRC5, NPC2, NUCB1, NXPH4, OXTR, P2RX7, PARD3, PARM1, PARP14, PARP9, PARVB, PAX5, PBXIP1, PC, PCGF5, PCSK6, PDCD1LG2, PEAR1, PF4, PF4V1, PGRMC1, PIK3AP1, PIM1, PLA2G2D, PLEK,
PLEKHG1, PLEKHG5, PLOD2, PLXNB3, PMEPA1, POLB, POLR3B, POU2AF1, PPARGC1B, PPBP, PPM1J, PRDM4, PRDX6, PRLR, PROC, PRPS2, PRR11, PRRG4, PSG1, PSG3, PSG4, PSG6, PSG7, PSG8, PSG9,
PSMB8, PSMB9, PSME2, PTGS1, RAB20, RAB6B, RAMP3, RASD1, RCN1, RDH11, RHAG, RHBDF2, RIPK2, RNF216, RRS1, SAMD14, SCD, SDC3, SDC4, SECTM1, SELP, SEMA6C, SENP3, SERPINE1, SESTD1,
SFTPD, SH3BGRL2, SH3RF1, SHF, SIN3B, SLC17A9, SLC20A1, SLC26A8, SLC6A4, SMTNL1, SNX20, SNX22, SOCS1, SPARC, SPG7, SRC, STAT1, STOM, SUCNR1, SUPV3L1, SURF6, SUSD1, SYNPO, TAMALIN, TAP1,
TAP2, TBX6, TCN2, TEAD2, TGIF1, TIFA, TJP2, TMEM40, TNFSF10, TNFSF4, TNR, TPM4, TPTEP2-CSNK1E, TRAFD1, TRIM21, TSPAN9, TTC9, TUBB1, UBTF, VAMP2, VAMP5, VCL, VIL1, WDFY1, WFS1,
WSB2, XCR1, ZNF324, ZNF324B, ZNF395, ZSCAN2

Gene list: PMC7902901-Table 12.xlsx-EBF1-Unnamed 7 EBF1
Study: PMC7902901
